HP_ABNORMAL_TSH_RESPONSE_TO_THYROTROPHIN_RELEASING_HORMONE_STIMULATION_TEST
Homo sapiens, MSigDB 2026.2.Hs, Human Phenotype Ontology

Abnormal TSH response to thyrotrophin-releasing hormone stimulation test. Thyrotrophin-releasing hormone (TRH) is a hypothalamic tripeptide synthesized by, stored within, and released from the hypothalamus. It stimulates the synthesis and release of thyroid-stimulating hormone (TSH) from the anterior pituitary gland. Following administration of exogenous TRH, a transient increase in serum TSH is expected. This term refers to an abnormal response in the TRH stimulation test. []

Exact source: HP:0033080

Members (6):
- CPE (carboxypeptidase E)
- GLI2 (GLI family zinc finger 2)
- IGSF1 (immunoglobulin superfamily member 1)
- TRHR (thyrotropin releasing hormone receptor)
- POU1F1 (POU class 1 homeobox 1)
- OTX2 (orthodenticle homeobox 2)
